Gene list: 12216074-Table3
Species: Homo sapiens
Database: Harmonizome dataset GeneSigDB Published Gene Signatures
Study: PMID:12216074
Link: http://genesigdb.org/genesigdb/signaturedetail.jsp?signatureId=12216074-Table3
Set type: PubMedID
Association: gene-PubMedID associations by PubMedID of publication reporting gene signature
Measurement: association by data aggregation

Genes (20):
- CCT5 (chaperonin containing TCP1 subunit 5)
- RAD23A (RAD23 nucleotide excision repair protein A)
- MAP2K5 (mitogen-activated protein kinase kinase 5)
- CALR (calreticulin)
- XRCC1 (X-ray repair cross complementing 1)
- TRAP1 (TNF receptor associated protein 1)
- SERPINH1 (serpin family H member 1)
- FEN1 (flap structure-specific endonuclease 1)
- CYB5R3 (cytochrome b5 reductase 3)
- VIM (vimentin)
- HSF1 (heat shock transcription factor 1)
- CDKN1A (cyclin dependent kinase inhibitor 1A)
- HSP90AB1 (heat shock protein 90 alpha family class B member 1)
- HSPB1 (heat shock protein family B (small) member 1)
- MAP2K2 (mitogen-activated protein kinase kinase 2)
- STIP1 (stress induced phosphoprotein 1)
- NME1 (NME/NM23 nucleoside diphosphate kinase 1)
- DDIT3 (DNA damage inducible transcript 3)
- NNMT (nicotinamide N-methyltransferase)
- ST13 (ST13 Hsp70 interacting protein)
